Organism: Homo sapiens
Source: Enrichr library DisGeNET
Set type: genes associated with a disease
Resource: https://www.disgenet.org

Genes (50):
- BCL2L11 (BCL2 like 11)
- KLRC4-KLRK1 (KLRC4-KLRK1 readthrough)
- SYVN1 (synoviolin 1)
- IFNG (interferon gamma)
- MYD88 (MYD88 innate immune signal transduction adaptor)
- PRDM1 (PR/SET domain 1)
- BCL2 (BCL2 apoptosis regulator)
- TNFRSF8 (TNF receptor superfamily member 8)
- EGFR (epidermal growth factor receptor)
- SOAT1 (sterol O-acyltransferase 1)
- MALAT1 (metastasis associated lung adenocarcinoma transcript 1)
- IL24 (interleukin 24)
- CD163 (CD163 molecule)
- IL33 (interleukin 33)
- KRT20 (keratin 20)
- ARR3 (arrestin 3)
- NR1I3 (nuclear receptor subfamily 1 group I member 3)
- CXADR (CXADR cell adhesion molecule)
- HSPA4 (heat shock protein family A (Hsp70) member 4)
- RAF1 (Raf-1 proto-oncogene, serine/threonine kinase)
- PTEN (phosphatase and tensin homolog)
- MIR155 (microRNA 155)
- POU2AF1 (POU class 2 homeobox associating factor 1)
- BMI1 (BMI1 proto-oncogene, polycomb ring finger)
- CASR (calcium sensing receptor)
- ABO (ABO, alpha 1-3-N-acetylgalactosaminyltransferase and alpha 1-3-galactosyltransferase)
- HCST (hematopoietic cell signal transducer)
- PDGFRA (platelet derived growth factor receptor alpha)
- TRIM13 (tripartite motif containing 13)
- DDIT3 (DNA damage inducible transcript 3)
- CXADRP1 (CXADR pseudogene 1)
- RHOJ (ras homolog family member J)
- MAP2K1 (mitogen-activated protein kinase kinase 1)
- PRKAR1A (protein kinase cAMP-dependent type I regulatory subunit alpha)
- STAT3 (signal transducer and activator of transcription 3)
- HSP90AA1 (heat shock protein 90 alpha family class A member 1)
- MS4A1 (membrane spanning 4-domains A1)
- SMARCA4 (SWI/SNF related BAF chromatin remodeling complex subunit ATPase 4)
- CD40LG (CD40 ligand)
- RASGRP1 (RAS guanyl releasing protein 1)
- SH2D1A (SH2 domain containing 1A)
- BCL6 (BCL6 transcription repressor)
- MYC (MYC proto-oncogene, bHLH transcription factor)
- MIR21 (microRNA 21)
- FIP1L1 (factor interacting with PAPOLA and CPSF1)
- SPG7 (SPG7 matrix AAA peptidase subunit, paraplegin)
- BRAF (B-Raf proto-oncogene, serine/threonine kinase)
- FGFR1 (fibroblast growth factor receptor 1)
- EZH2 (enhancer of zeste 2 polycomb repressive complex 2 subunit)
- KLRK1 (killer cell lectin like receptor K1)

Gene list: Adult Lymphoma
